GO term: molybdate ion transmembrane transporter activity
Species: Dictyostelium discoideum
Database: Gene Ontology annotations
Description: Enables the transfer of molybdate (MoO4 2-) ions from one side of a membrane to the other. Molybdate is the bivalent anion derived from molybdic acid.
Identifier: GO:0015098
Synonyms: molybdate transporter activity
Parent terms: is a transmembrane transporter activity
Aspect: molecular function
Evidence codes: IEA electronic annotation

Genes annotated directly (1):
- DDB_G0283633 (hypothetical protein): enables, IEA
